# Distal Arthrogryposis Type 2B4

Organism: Rattus norvegicus
Source: Rat Genome Database disease ontology annotations
Evidence codes: ISO sequence orthology

Genes annotated directly (1):
- Tpm2 (tropomyosin 2): ISO from ClinVar PMID:17339586

Identifier: DOID:9001483
Synonyms: DA2B4
Parent terms: is a distal arthrogryposis type 2B
